negative regulation of lymphoid progenitor cell differentiation
Bos taurus, Gene Ontology annotations

Any process that stops, prevents or reduces the frequency, rate or extent of lymphoid progenitor cell differentiation.

Identifier: GO:1905457
Synonyms: down regulation of lymphoid progenitor cell differentiation; down-regulation of lymphoid progenitor cell differentiation; downregulation of lymphoid progenitor cell differentiation
Parent terms: is a negative regulation of hematopoietic progenitor cell differentiation; is a regulation of lymphoid progenitor cell differentiation
Regulates: negatively regulates lymphoid progenitor cell differentiation
Child terms with annotated genes: negative regulation of pro-B cell differentiation (2)
Aspect: biological process
Evidence codes: IEA electronic annotation; ISS sequence or structural similarity

Genes annotated directly (1):
- PCID2 (PCI domain containing 2): involved in, IEA; ISS

Further genes annotated to more specific terms (2):
- HES1 (hes family bHLH transcription factor 1)
- NOTCH1 (notch receptor 1)
